histone H3K27ac reader activity
Macaca mulatta, Gene Ontology annotations

A histone reader that recognizes a histone H3 acetylated at lysine 27.

Identifier: GO:0140119
Parent terms: is a histone H3 reader activity
Aspect: molecular function
Evidence codes: IEA electronic annotation

Genes annotated directly (2):
- MLLT3 (MLLT3 super elongation complex subunit): enables, IEA
- YEATS4 (YEATS domain containing 4): enables, IEA
